Organism: Homo sapiens
Source: Rat Genome Database disease ontology annotations
Evidence codes: EXP inferred from experiment; IAGP association of genotype and phenotype

Genes annotated directly (1):
- WNK4 (WNK lysine deficient protein kinase 4): EXP from CTD; IAGP from ClinVar; IAGP from OMIM; 6 more

Disease: Pseudohypoaldosteronism, Type IIB
Identifier: DOID:9006551
Synonyms: PHA2B; PSEUDOHYPOALDOSTERONISM TYPE 2B; WNK4-RELATED CONDITION
Parent terms: is a pseudohypoaldosteronism
